# response to cold

Organism: Homo sapiens
Source: miEAA, miRPathDB GO Biological process mature

microRNAs (4):
- hsa-miR-126-3p
- hsa-miR-130a-3p
- hsa-miR-26a-5p
- hsa-miR-652-3p
